Compound: resorcinol
Species: Homo sapiens
Database: DrugCentral

Targets (6):
- CA12 (carbonic anhydrase 12): pKi 5.12; enzyme
- CA14 (carbonic anhydrase 14): pKi 4.97; enzyme
- CA2 (carbonic anhydrase 2): pKi 5.11; enzyme
- CA5B (carbonic anhydrase 5B): pKi 5.15; enzyme
- CA9 (carbonic anhydrase 9): pKi 4.16; enzyme
- CA5A (carbonic anhydrase 5A): pKi 5.06; enzyme
